Organism: Homo sapiens
Source: TFLink, small-scale evidence

Targets (1):
- TP53 (tumor protein p53): inferred by curator [TRRUST]; PMID 17499002, 11528400, 19910468, 17875722, 29087512

Transcription factor: MDM4 (MDM4 regulator of p53)
